Organism: Homo sapiens
Source: Enrichr library ARCHS4 TFs Coexp
Set type: genes whose expression correlates most with the named gene across public RNA-seq samples
Resource: http://amp.pharm.mssm.edu/archs4

Genes (299):
SETMAR, VSTM1, STK31, GPR65, NACAP7, GPHRB, SNAI1P1, RP4-730K3.3, PRAMEF15, EEF1B2P3, RP11-512F24.1, ABRAXAS1, H3-3B, RP11-554D14.4, ZNF181, CTD-2372A4.1, SOX15, FOXI3, TIGD1, ZNF718, OR8B7P, SMG1P5, DDX3X, NME8, CCDC144BP,
ZNF486, RP11-419N10.5, ZNF292, NCK1, TIGAR, IFRD1, SETX, ZNF776, AQP11, SSX4B, SYS1, ZBTB11, ANKRD44, ZNF285, RMC1, FRAT2, RP11-646I6.3, PAIP1P1, CLP1, DAZL, ZKSCAN8, SPTY2D1, RP11-15E18.5, ZNF280A, TAF7,
RPL23AP36, RBM4, CBR3, CTB-25J19.1, LCOR, RNF138, DUSP6, DLX1, SOX4, RPL7P35, EIF4E, RP11-98D18.7, ZBTB49, PRAMEF25, C1orf52, SOX6, DCP2, NPAP1, SSX2, RP11-88I21.1, PRAMEF19, ZNF234, MORF4L1, ZNF597, DPPA3P2,
ZNF391, RPL12P41, DCAF4L2, HORMAD1, ZNF626, XPO5, ANKRD20A19P, SETDB2, RBM39, GPR148, ATF7IP, AL353898.1, DUXA, RP11-462B18.1, GBA1LP, CCNT2, NXPH1, SHOC2, EEF1B2P8, DENND6A, NANOG, BECN2, SAMD13, DEPDC4, GSTA7P,
ZNF615, PCDHB17P, NPAT, PAIP2, RSRP1, SMG1P2, TCEANC, KHDC3L, HNRNPCL2, ZNF791, RP3-415N12.1, TTC14, ATG5, RP11-798K23.5, C11orf21, ZIM3, ZFAND6, DYNAP, FAM162B, RP11-257K9.8, PRAMEF22, SRSF7, ZNF394, HUS1, NFYC,
PRAMEF4, CTC-498M16.3, ANTXRLP1, CCDC144A, RESF1, USP32P2, RPS24P7, MATN1, LRIF1, TM9SF2, AC005176.2, ARHGAP15, ZNF891, USP15, RAD9B, GIP, ZNF350, ZSCAN4, AFTPH, RP11-453N18.1, KMT2E, RP11-849F2.7, RP11-79D8.2, TPRX1, AC008072.1,
RP11-288K12.1, KIT, PIK3CG, AC008264.4, VN1R87P, SNX5, RP11-420K14.6, ANGPT2, RP11-321N4.5, REDIC1, AL590762.7, PGBD2, OLA1P3, PROKR2, ZNF708, NAE1, ANKRD61, CEP85L, LINC00680, PRAMEF26, NFE2L3, RSPH10B, RPL7P36, VRK3, TSN,
POU5F1P3, DDX5, PTPN2, EXOC3L2, PRAMEF27, LUZP4, RGPD2, RP11-331F4.1, ZNF627, ZNF418, PRAMEF18, AGO3, SCAF11, ZNF79, FAIM, GPATCH3, TAF1B, CTDSPL2, ZNF207, UBE2G1, BRAP, FRMD8P1, RAP1B, CREBZF, MED17,
NOC4L, TMEM154, AMD1, ZNF253, FUNDC1, CLRN1, PRAMEF17, ZNF460, NRBF2, KRABD4, KLF17, SRSF3, NANOGP1, UBE2D1, WASHC4, ICE2, ZNF93, ZNF606, ITSN2, RP11-65E22.2, GOLGA6L9, DPPA2, IPO11, CTD-3006G17.2, NUP50,
ARC, RP11-402P6.15, LHX6, OR8B5P, ZNF814, ZNF140, DPPA3, RP11-428P16.3, ATP5PDP2, RNF31, CTD-3138B18.4, WAPL, TRIM60, EIF3L, U91328.2, FOXR1, SDHAP2, LRRTM4, RNF4, SNAP23, RP13-492C18.2, RICTOR, CYP4F35P, GPBP1, ZFP82,
CBLL1, ZNF805, ACADM, PWWP2A, HHEX, CTA-253N17.1, BEST3, GRIA4, DNAJB6, TRIM75, ATP6V1G1P7, CLK1, C6orf62, TRIT1, MDM4, HNRNPH2, DDX43, KHDC1P1, PRAMEF6, RO60, CNOT7, KICS2, AC024560.3, RP11-10L12.2, SBNO1,
AC004980.9, RP11-432M8.17, TPI1P2, ODF2L, HAT1, USP37, KCNA3, NOP58, SSX4, RAPGEF6, ZSCAN5B, ZNF701, DNTTIP2, RP11-611O2.3, TBCC, ZNF723, AL022067.1, STAG3L2, PKD1L3, PIK3C3, PRAMEF12, SRSF10, TPRX2, ZSWIM3

Set: ZNF586 human tf ARCHS4 coexpression
